postsynaptic density membrane
Macaca mulatta, Gene Ontology annotations

The membrane component of the postsynaptic density. This is the region of the postsynaptic membrane in which the population of neurotransmitter receptors involved in synaptic transmission are concentrated.

Identifier: GO:0098839
Parent terms: is a postsynaptic specialization membrane; part of postsynaptic density
Child terms with annotated genes: extrinsic component of postsynaptic density membrane (1)
Aspect: cellular component
Evidence codes: EXP inferred from experiment; IBA biological aspect of ancestor; IDA direct assay; IEA electronic annotation; ISS sequence or structural similarity

Genes annotated directly (8):
- CHRNA7 (cholinergic receptor nicotinic alpha 7 subunit): is active in, EXP (part of glutamatergic synapse; part of neocortex) PMID:23818597; IDA (part of glutamatergic synapse; part of neocortex) PMID:23818597
- GRID2 (glutamate ionotropic receptor delta type subunit 2): is active in, IBA; IEA | located in, IEA
- IGSF21 (immunoglobin superfamily member 21): is active in, IEA; IBA
- LRFN1 (leucine rich repeat and fibronectin type III domain containing 1): is active in, IBA | located in, IEA
- NETO1 (neuropilin and tolloid like 1): is active in, IBA; IEA | located in, IEA
- NLGN4X (neuroligin 4 X-linked): is active in, IEA | located in, IEA; ISS
- SEMA4C (semaphorin 4C): located in, IEA | is active in, IEA
- SYNDIG1 (synapse differentiation inducing 1): located in, IEA | is active in, IEA; IBA

Genes annotated directly: located in, IEA (10):
ABHD17A, ABHD17B, CACNA1C, DAGLA, GRIN1, LIN7A, LIN7B, LIN7C, PLPPR4, SORCS2

Genes annotated directly: is active in, IEA (22):
- TMEM108 (transmembrane protein 108)
- ADCY1 (adenylate cyclase 1)
- SHISA6 (shisa family member 6)
- TRAPPC4 (trafficking protein particle complex subunit 4)
- NOTCH1 (notch receptor 1)
- KCNT1 (potassium sodium-activated channel subfamily T member 1)
- ASIC1 (acid sensing ion channel subunit 1)
- ERBB4 (erb-b2 receptor tyrosine kinase 4)
- VANGL2 (VANGL planar cell polarity protein 2)
- PTPRO (protein tyrosine phosphatase receptor type O)
- RGS9 (regulator of G protein signaling 9)
- ANP32E (acidic nuclear phosphoprotein 32 family member E)
- ELFN2 (extracellular leucine rich repeat and fibronectin type III domain containing 2)
- SHISA9 (shisa family member 9)
- SEMA4B (semaphorin 4B)
- MPP2 (MAGUK p55 scaffold protein 2)
- CRHR1 (corticotropin releasing hormone receptor 1)
- LRRTM3 (leucine rich repeat transmembrane neuronal 3)
- NECTIN3 (nectin cell adhesion molecule 3)
- GPR158 (G protein-coupled receptor 158)
- RGS7BP (regulator of G protein signaling 7 binding protein)
- PRRT1 (proline rich transmembrane protein 1)

Genes annotated directly: is active in, IBA (35):
- ADAM22 (ADAM metallopeptidase domain 22)
- ATP2B2 (ATPase plasma membrane Ca2+ transporting 2)
- CACNG4 (calcium voltage-gated channel auxiliary subunit gamma 4)
- CACNG5 (calcium voltage-gated channel auxiliary subunit gamma 5)
- CACNG7 (calcium voltage-gated channel auxiliary subunit gamma 7)
- CACNG8 (calcium voltage-gated channel auxiliary subunit gamma 8)
- CLSTN1 (calsyntenin 1)
- CLSTN3 (calsyntenin 3)
- DLG1 (discs large MAGUK scaffold protein 1)
- DLG2 (discs large MAGUK scaffold protein 2)
- DLG3 (discs large MAGUK scaffold protein 3)
- DLG4 (discs large MAGUK scaffold protein 4)
- GRIA2 (glutamate ionotropic receptor AMPA type subunit 2)
- GRIA3 (glutamate ionotropic receptor AMPA type subunit 3)
- GRIA4 (glutamate ionotropic receptor AMPA type subunit 4)
- GRIK1 (glutamate ionotropic receptor kainate type subunit 1)
- GRIK2 (glutamate ionotropic receptor kainate type subunit 2)
- GRIK4 (glutamate ionotropic receptor kainate type subunit 4)
- GRIN2B (glutamate ionotropic receptor NMDA type subunit 2B)
- GRIN2D (glutamate ionotropic receptor NMDA type subunit 2D)
- GRIN3B (glutamate ionotropic receptor NMDA type subunit 3B)
- GRM1 (glutamate metabotropic receptor 1)
- GRM5 (glutamate metabotropic receptor 5)
- GSG1L (GSG1 like)
- IQSEC1 (IQ motif and Sec7 domain ArfGEF 1)
- IQSEC2 (IQ motif and Sec7 domain ArfGEF 2)
- IQSEC3 (IQ motif and Sec7 domain ArfGEF 3)
- LINGO3 (leucine rich repeat and Ig domain containing 3)
- LRFN2 (leucine rich repeat and fibronectin type III domain containing 2)
- LRFN4 (leucine rich repeat and fibronectin type III domain containing 4)
- LRFN5 (leucine rich repeat and fibronectin type III domain containing 5)
- LRRC4 (leucine rich repeat containing 4)
- LRRC4B (leucine rich repeat containing 4B)
- NTM (neurotrimin)
- SLITRK3 (SLIT and NTRK like family member 3)

Genes annotated directly: is active in, IBA; IEA (13):
- CACNG2 (calcium voltage-gated channel auxiliary subunit gamma 2)
- CACNG3 (calcium voltage-gated channel auxiliary subunit gamma 3)
- CLSTN2 (calsyntenin 2)
- CSMD2 (CUB and Sushi multiple domains 2)
- GRID1 (glutamate ionotropic receptor delta type subunit 1)
- GRIK3 (glutamate ionotropic receptor kainate type subunit 3)
- GRIK5 (glutamate ionotropic receptor kainate type subunit 5)
- GRIN2A (glutamate ionotropic receptor NMDA type subunit 2A)
- GRIN2C (glutamate ionotropic receptor NMDA type subunit 2C)
- GRIN3A (glutamate ionotropic receptor NMDA type subunit 3A)
- LRRC4C (leucine rich repeat containing 4C)
- NETO2 (neuropilin and tolloid like 2)
- SORCS3 (sortilin related VPS10 domain containing receptor 3)

Further genes annotated to more specific terms (1):
- FGF22 (fibroblast growth factor 22)
